Gene set: PIGC
Species: Homo sapiens
Database: Harmonizome dataset Pathway Commons Protein-Protein Interactions
Description: phosphatidylinositol glycan anchor biosynthesis, class C. This gene encodes an endoplasmic reticulum associated protein that is involved in glycosylphosphatidylinositol (GPI) lipid anchor biosynthesis. The GPI lipid anchor is a glycolipid found on many blood cells and serves to anchor proteins to the cell surface. The encoded protein is one subunit of the GPI N-acetylglucosaminyl (GlcNAc) transferase that transfers GlcNAc to phosphatidylinositol (PI) on the cytoplasmic side of the endoplasmic reticulum. Two alternatively spliced transcripts that encode the same protein have been found for this gene. A pseudogene on chromosome 11 has also been characterized. [provided by RefSeq, Jul 2008] (NCBI Entrez Gene Database, 5279)
Link: http://www.ncbi.nlm.nih.gov/gene/5279
Set type: interacting protein
Association: protein-protein associations from low-throughput or high-throughput protein-protein interaction data
Measurement: association by data aggregation

Genes (7):
PIGP KLF10 PIGQ ZHX1 PIGH DPM2 PIGA
